Organism: Homo sapiens
Source: Gene Ontology annotations
Aspect: molecular function
Evidence codes: IDA direct assay; IEA electronic annotation; IMP mutant phenotype; IPI physical interaction; ISS sequence or structural similarity

Genes annotated directly (9):
- AMELX (amelogenin X-linked): enables, IEA
- ATP1A1 (ATPase Na+/K+ transporting subunit alpha 1): enables, ISS
- ATP1A2 (ATPase Na+/K+ transporting subunit alpha 2): enables, IMP PMID:23954377
- CAPN3 (calpain 3): enables, ISS; IEA
- PDXK (pyridoxal kinase): enables, IDA PMID:17766369; IDA PMID:9252787
- SCN8A: enables, IDA PMID:36823201
- SLC34A2 (solute carrier family 34 member 2): enables, IDA PMID:12488042
- SLC6A4 (solute carrier family 6 member 4): enables, IDA PMID:34851672
- TDG (thymine DNA glycosylase): enables, IDA PMID:15959518

Complexes and other annotated entities (10):
- Active Protein C complex: enables, IPI PMID:12029084
- Amiloride-sensitive sodium channel complex, alpha-beta-gamma: enables, IDA PMID:16423824
- Amiloride-sensitive sodium channel complex, delta-alpha-beta-gamma: enables, IDA PMID:16423824
- Amiloride-sensitive sodium channel complex, delta-beta-gamma: enables, IDA PMID:16423824
- SGLT2-MAP17 glucose cotransporter complex: enables, IDA PMID:38057552
- Sodium:potassium-exchanging ATPase complex, FXYD1 variant: enables, ISS
- Sodium:potassium-exchanging ATPase complex, FXYD3 variant: enables, ISS
- Sodium:potassium-exchanging ATPase complex, FXYD5 variant: enables, ISS
- Sodium:potassium-exchanging ATPase complex, FXYD6 variant: enables, ISS
- Sodium:potassium-exchanging ATPase complex, FXYD7 variant: enables, ISS

GO term: sodium ion binding
Binding to a sodium ion (Na+).
Identifier: GO:0031402
Synonyms: Na+ ion binding
Parent terms: is a alkali metal ion binding
